Organism: Homo sapiens
Source: Enrichr library DisGeNET
Set type: genes associated with a disease
Resource: https://www.disgenet.org

Genes (15):
- ACACB (acetyl-CoA carboxylase beta)
- BCL2A1 (BCL2 related protein A1)
- CDK4 (cyclin dependent kinase 4)
- CDK6 (cyclin dependent kinase 6)
- EGFR (epidermal growth factor receptor)
- ERBB2 (erb-b2 receptor tyrosine kinase 2)
- FGF1 (fibroblast growth factor 1)
- FGF13 (fibroblast growth factor 13)
- FGF2 (fibroblast growth factor 2)
- JAG2 (jagged canonical Notch ligand 2)
- MFN2 (mitofusin 2)
- NOTCH1 (notch receptor 1)
- NOTCH3 (notch receptor 3)
- PELP1 (proline, glutamate and leucine rich protein 1)
- RAP1A (RAP1A, member of RAS oncogene family)

Gene list: Adenocarcinoma of salivary gland
